Gene list: ciliated
Species: Homo sapiens
Database: Harmonizome dataset GeneRIF Biological Term Annotations
Set type: biological term
Association: gene-biological term associations from literature-supported statements describing functions of genes
Measurement: association by literature curation

Genes (23):
- PAX2 (paired box 2)
- ACD (ACD shelterin complex subunit and telomerase recruitment factor)
- CAV1 (caveolin 1)
- POT1 (protection of telomeres 1)
- CAV2 (caveolin 2)
- TFF3 (trefoil factor 3)
- RACK1 (receptor for activated C kinase 1)
- WT1 (WT1 transcription factor)
- DCDC2 (doublecortin domain containing 2)
- PAX8 (paired box 8)
- CLCN2 (chloride voltage-gated channel 2)
- PRKCE (protein kinase C epsilon)
- SPMIP6 (sperm microtubule inner protein 6)
- IFT140 (intraflagellar transport 140)
- B9D2 (B9 domain containing 2)
- IL13 (interleukin 13)
- RFX3 (regulatory factor X3)
- EGFR (epidermal growth factor receptor)
- DNAH1 (dynein axonemal heavy chain 1)
- NOS2 (nitric oxide synthase 2)
- FOXJ1 (forkhead box J1)
- APC (APC regulator of Wnt signaling pathway)
- SULT2B1 (sulfotransferase family 2B member 1)
